Organism: Drosophila melanogaster
Source: FlyBase phenotype annotations (phenotypic class, or the anatomical structure affected)

Genes whose perturbation gives this phenotype (2):
- wg (wingless): wg<l-17> PMID:11124118; wg<l-12> PMID:11124118
- htl (heartless): htl<S1-28> PMID:18521948; htl<S1-28> PMID:11124118

Phenotype: hindgut visceral muscle primordium
A(n) primordium that develops into some hindgut visceral muscle fiber.
Identifier: FBbt:00005499
Parent terms: is a developing embryonic structure; is a primordium; part of longitudinal trunk visceral muscle primordium
